abnormal oviduct environment
Mus musculus, Mouse Genome Informatics, Mammalian Phenotype annotations of single-gene genotypes

anomaly or inability of the oviduct to support egg viability

Identifier: MP:0004015
Parent terms: is a abnormal oviduct physiology

Genes whose perturbation gives this phenotype (1):
- Prlr (prolactin receptor): Prlr<tm1Cnp>/Prlr<tm1Cnp> PMID:9009200
